Gene list: SPT16
Organism: Saccharomyces cerevisiae
Source: YeastEnrichr library PPI Hubs BioGRID 2018
Set type: interaction partners of the named gene

Genes (181):
AHC2, AKL1, APE1, AQY3, ARA2, ASK10, ATG1, BCK1, BDF1, BEM2, BFR1, BIR1, BOI2, BUL2, CAC2, CCR4, CDC73, CEG1, CET1, CHD1, CKA1, CKA2, CKB1, CKB2, CLA4,
CMK1, CMR1, COQ8, CSE4, CSM3, CTI6, CTR9, DHH1, DSN1, ELF1, ENT3, ENT5, ERB1, ERV15, ESA1, ESP1, FRK1, GCN5, GTR2, HHF1, HHF2, HHT1, HHT2, HIS1, HRD1,
HSL1, HSP104, HTA1, HTA2, HTB1, HTB2, HTL1, HTZ1, IKI3, IME2, ISW1, KRE6, KSP1, LEO1, LRS4, LSM1, MCM2, MCM4, MCM5, MCM6, MCM7, MIS1, MLP2, MMS22, MOT1,
MPD2, MRC1, MSH6, NAF1, NAP1, NEL1, NFI1, NHP6A, NPL3, PAF1, PAT1, PDE2, PKH2, POB3, POL1, POL2, POP3, PSF1, PSH1, PTC5, PTK2, PWP1, RAD23, RAS1, RAV1,
RFA1, RFA2, RIM1, RPB2, RPB3, RPB5, RPB7, RPC10, RPC82, RPL1A, RPL42A, RPN10, RPN11, RPO21, RPS17A, RPS18A, RPS6A, RPS8A, RPT4, RPT5, RPT6, RRM3, RSC2, RSC4, RSC8,
RTF1, RTG2, RTT101, RTT106, RVB1, SAN1, SAS3, SBP1, SEG2, SFL1, SIZ1, SKI2, SLD5, SNF1, SNT1, SPB4, SPT16, SPT4, SPT5, SPT6, SPT7, SRM1, SSA1, SSB1, SSB2,
STE20, STM1, STO1, SVF1, SWE1, SWI4, SWI5, SWI6, TAF5, TFA1, TFA2, TMC1, TOM1, TOP1, TOP2, TPK1, TRS85, UBP10, UBP3, ULP1, ULP2, VHS1, YCK1, YCK2, YGK3,
YNG1, YNR065C, YOR1, YTA6, YTA7, ZIP1
